# protoheme IX farnesyltransferase activity

Organism: Pseudomonas aeruginosa PAO1
Source: Gene Ontology annotations
Aspect: molecular function
Evidence codes: IBA biological aspect of ancestor; IEA electronic annotation

Catalysis of the reaction: protoheme IX + (2E,6E)-farnesyl diphosphate + H2O = heme O + diphosphate.

Genes annotated directly (2):
- cyoE2: enables, IEA; IBA
- PA0113 (protoheme IX farnesyltransferase): enables, IEA; IBA

Identifier: GO:0008495
Synonyms: haem O synthase activity; heme A:farnesyltransferase activity; heme O synthase activity; protohaem IX farnesyltransferase activity
Parent terms: is a prenyltransferase activity
